Organism: Mus musculus
Source: miEAA, TransmiR Transcription factors precursor

microRNAs (4):
- mmu-mir-6944
- mmu-mir-6359
- mmu-mir-702
- mmu-mir-6236

microRNA set: Mafa
